vesicle fusion
Schizosaccharomyces pombe, Gene Ontology annotations

Fusion of the membrane of a transport vesicle with its target membrane.

Identifier: GO:0006906
Parent terms: is a vesicle organization; is a organelle membrane fusion; part of vesicle-mediated transport
Child terms with annotated genes: endosomal vesicle fusion (5); vesicle fusion with Golgi apparatus (4); autophagosome-lysosome fusion (1); vesicle fusion to plasma membrane (2)
Aspect: biological process
Evidence codes: IBA biological aspect of ancestor; ISO sequence orthology

Genes annotated directly (3):
- pep7 (FYVE tethering component Pep7): involved in, ISO
- vsl1 (SNARE protein Vam7): involved in, ISO; IBA
- ypt2 (GTPase Ypt2): involved in, ISO

Genes annotated directly: involved in, IBA (10):
tlg1, sec9, fsv1, bos1, pep12, sed5, gos1, tlg2, syb1, psy1

Further genes annotated to more specific terms (11):
pob1 sec22 spo3 SPOM_SPCC61.04C uso1 vps3 vps41 vps8 vti1 ykt6 ypt5
